# GO0051450 myoblast proliferation

Organism: Homo sapiens
Source: miEAA, miRWalk GO mature

microRNAs (20):
- hsa-miR-449a
- hsa-miR-34a-5p
- hsa-miR-562
- hsa-miR-449b-5p
- hsa-miR-34b-5p
- hsa-miR-1-3p
- hsa-miR-133b
- hsa-miR-1303
- hsa-miR-23b-3p
- hsa-miR-340-5p
- hsa-miR-34b-3p
- hsa-miR-27a-3p
- hsa-miR-206
- hsa-miR-320a-3p
- hsa-miR-199a-3p
- hsa-miR-30a-5p
- hsa-miR-34c-5p
- hsa-miR-130a-3p
- hsa-miR-31-5p
- hsa-miR-92b-3p
